# MSappp

Organism: Caenorhabditis elegans
Source: WormBase anatomy annotations

embryonic cell

Genes expressed here (5):
- egl-18 (Putative transcription factor egl-18): WBPaper00004833
- elt-6 (Transcription factor elt-6): WBPaper00004833
- hlh-2 (Helix-loop-helix protein hlh-2): WBPaper00002826
- lag-2 (Protein lag-2): WBPaper00002635
- med-1 (GATA-type domain-containing protein): WBPaper00004636

Genes expressed here: WBPaper00040986 (29):
alr-1, B0310.2, C25D7.10, ceh-21, ceh-41, dhhc-10, die-1, dpl-1, dsl-1, egl-27, F16B12.6, glp-1, hnd-1, lin-13, myrf-2, nfyb-1, nhr-49, pbrm-1, pes-1, pha-4, ref-2, saeg-2, sdz-38, sma-9, sup-37,
swsn-7, T22C8.3, tbx-11, tbx-8

Identifier: WBbt:0006125
Parent terms: is a embryonic cell
